Organism: Escherichia coli K-12 MG1655
Source: iModulonDB, dataset modulome
Method: independent component analysis of an RNA expression compendium
Expression variance explained: 0.29%

Member genes:
- lsrK (b1511): autoinducer-2 kinase [Carbohydrate transport and metabolism]
- lsrA (b1513): Autoinducer-2 ABC transporter ATP binding subunit [Carbohydrate transport and metabolism]
- lsrC (b1514): Autoinducer-2 ABC transporter membrane subunit LsrC [Intracellular trafficking, secretion, and vesicular transport]
- lsrD (b1515): Autoinducer-2 ABC transporter membrane subunit LsrD [Intracellular trafficking, secretion, and vesicular transport]
- lsrB (b1516): Autoinducer-2 ABC transporter periplasmic binding protein [Carbohydrate transport and metabolism]
- lsrF (b1517): 3-hydroxy-2,4-pentadione 5-phosphate thiolase [Coenzyme transport and metabolism]
- lsrG (b1518): (4S)-4-hydroxy-5-phosphonooxypentane-2,3-dione isomerase [Function unknown]

iModulon: Quorum Sensing iModulon
Regulator: Crp+LsrR
Function: Quorum sensing via autoinducer 2, biofilm architecture, foreign DNA stress response; lsrR KO
Category: Quorum Sensing
Overlap with the known regulon: precision 100%, recall 78%
